# Sertoli cell-only syndrome

Organism: Xenopus laevis
Source: Alliance of Genome Resources disease annotations
Evidence codes: IEA electronic annotation

A male infertility disease characterized by male sterility, has material basis in azospermia without abnormal sexual development.

Associated genes (2):
- hnrnpl.L (heterogeneous nuclear ribonucleoprotein L L homeolog): marker via orthology, IEA based on HNRNPL (Hsa)
- hnrnpl.S (heterogeneous nuclear ribonucleoprotein L S homeolog): marker via orthology, IEA based on HNRNPL (Hsa)

Identifier: DOID:0050457
Synonyms: Del Castillo syndrome; germinal cell aplasia
Parent terms: is a male infertility; is a syndrome
